Salvia splendens: curated Gene Ontology annotations
Source: UniProt-GOA
Evidence codes: IDA direct assay

anthocyanin-containing compound biosynthetic process (biological process, GO:0009718)
- 5MAT1 (Malonyl-coenzyme:anthocyanin 5-O-glucoside-6'''-O-malonyltransferase): involved in, IDA PMID:11598135
- Q6TXD2 (Pelargonidin 3-O-(6-caffeoylglucoside) 5-O-(6-O-malonylglucoside) 4'''-malonyltransferase): involved in, IDA PMID:15165190

pigmentation (biological process, GO:0043473)
- Q6TXD2: involved in, IDA PMID:15165190

acyltransferase activity, transferring groups other than amino-acyl groups (molecular function, GO:0016747)
- Q6TXD2: enables, IDA PMID:15165190

anthocyanin 5-O-glucoside 6'''-O-malonyltransferase activity (molecular function, GO:0033810)
- 5MAT1: enables, IDA PMID:11598135
